Organism: Homo sapiens
Source: Harmonizome dataset DGIdb Drug Targets 2026
Set type: drug
Association: protein-drug associations by data aggregation and curation
Measurement: association by data aggregation

Genes (14):
SLC30A8, NEUROD1, IGF2BP2, TCF7L2, ABCC8, NOS1AP, KCNJ11, CYP2C8, ABCC9, KCNJ1, KCNQ1, NR1I2, CYP3A4, AR

Gene list: REPAGLINIDE
Link: https://dgidb.org/results?searchType=drug&searchTerms=REPAGLINIDE
